pharyngeal nerve
Caenorhabditis elegans, Alliance of Genome Resources curated wild-type expression

A set of three longitudinal nerves (I1L, NSML and M2L) running along the anterior/posterior axis within the pharynx, each lying within a narrow groove created between syncytial pairs of muscles. One nerve lies dorsally, in close apposition to the dorsal gland duct, while the other two nerves lie subventrally.

Identifier: WBbt:0005441
Parent terms: is a Anatomy; part of pharyngeal nervous system
Child terms with annotated genes: pharyngeal nerve process (1)

Genes expressed here (1):
- mgl-1 (G-protein coupled receptors family 3 profile domain-containing protein;putative metabotropic glutamate receptor mgl-1): (Nematoda Life Stage, in situ reporter) PMID:25869139

Further genes annotated to more specific terms (1):
snt-1
